KAT7 (lysine acetyltransferase 7)
Homo sapiens, DoRothEA, low-confidence levels D and E

Confidence scale: A (highest, curated) to E (lowest, predicted from motifs or co-expression)

Confidence E, positive mode of regulation (625):
YTHDC1, PPIG, MAPK14, DBT, CREBBP, CDCA7L, NEK9, EBAG9, MCM4, SCAF8, ZFYVE9, ZNF148, TMED8, EXOC4, KLHL7, ELP2, RPS6KA5, POLR2B, DCTN4, RPRD2, METAP2, KLHL12, SNRNP200, RAB3GAP1, KMT2A,
TANGO6, TNKS, USP8, SUPT20H, SMAD4, C6orf89, ACBD5, CHD8, DCP1A, XPC, STEEP1, WASHC2C, KPNA6, RHBDD1, FBXO8, DROSHA, ACTR6, BBS4, KCTD18, CNOT4, IP6K1, FAM185A, CAMSAP1, MRPL49, ZNF568,
KMT2C, UBE3A, CBX1, TECPR2, SEC24B, RTTN, ZYG11B, LCA5, ZMYM4, SIN3A, C9orf78, HEATR6, KLHDC2, UMAD1, BBS7, PAIP2B, CCDC50, NUP133, ATP9B, ARHGAP10, RSBN1L, GBF1, THADA, FBXO25, ZNF136,
USP33, BRD8, VEZF1, ADD1, PIK3R4, ZNF649, VIPAS39, UBE3B, MICU1, BRAP, ZNHIT3, TSPYL5, HMCES, ARNT, TYW2, RAD50, EPG5, MAT2B, HNRNPUL1, TAF1, OTUD7B, RPGRIP1L, ZNF398, ECD, POLR3C,
LONP2, SENP2, FAM222B, EAPP, WDR82, PIGO, DDX6, EXD2, ORC4, KIF13A, VPS11, NUCKS1, CEP162, MBTPS2, PEX19, KDM5A, WDR35, ZNF627, ARMC8, NCOA6, TESK2, KIDINS220, GLE1, CDS2, FAM8A1,
AFF1, MAGEE1, SEC31A, ORC3, RNF40, TSPYL4, ALMS1, PARD3, ASB8, CSTF1, TMEM192, PRPF6, CDKAL1, LRBA, ATF7, RNF185, NEMF, HMG20A, KLHL27, KDM1A, TMEM209, CRYZL1, HUWE1, PJA2, MMUT,
SHPRH, SMARCA2, NUP37, TRAPPC8, VWA8, MED6, UBE4B, UBR2, MXI1, SPOP, RSRC1, TNPO3, CEP68, PCIF1, PLRG1, RNF20, CLASP2, ZNF687, PDCD6IP, BRD7, R3HDM2, CRNKL1, CEP63, GLG1, TCFL5,
SAMTOR, DCLRE1C, CDC5L, DHX57, SIRT1, LRCH3, ZNF609, ZC3H10, SMU1, CNNM2, MTA3, KLHL20, CLASP1, IK, TSC22D1, ADNP, NBEA, KDM4A, TGOLN2, RALGAPB, STAM, RSBN1, TLK2, HEATR5B, NR3C2,
WDR47, TMEM185A, MECP2, PCCA, ZNF16, NSD3, ZNF777, NUP155, C11orf58, PSIP1, BRAF, CWF19L2, OSER1, SENP1, MARF1, FIP1L1, WDR48, TAOK3, RRM1, RIC8B, ANKRD13A, CDC40, MLH3, DYNC1I2, XRCC5,
BAZ1B, UBQLN2, ZNF836, SNX2, STAG2, QRICH1, GPATCH8, COG1, NAPA, AKAP11, GGNBP2, ARFGEF1, CYP2U1, UNK, MEF2D, RFC1, PIK3CB, NUB1, CCDC171, SP2, LNPEP, ZNF615, VIRMA, STAMBP, CDKN1B,
ASH1L, DCP1B, HACL1, CMTR1, CEP120, KAT5, TERF1, IFT74, TRIM32, LRIG3, ARID4A, CALCOCO1, CHD4, TNRC6B, HERC3, TAF3, RRAGB, TCF20, LRPPRC, TUBGCP3, PMPCB, SIK3, CHTOP, SMC3, BICRAL,
LANCL1, BTBD9, CBLL1, USP20, PWP1, ZC3H13, CKAP5, SLU7, HELQ, TGFBRAP1, MTREX, CASC3, TTF1, PTBP2, BRD3, GRAMD2B, DET1, KAT6B, ASH2L, RSF1, PDCD7, LARP7, TERF2IP, DENND6A, OSBP,
TOR1AIP1, LSM14B, SUFU, TRAPPC11, NBAS, USP25, SYNRG, H2AZ2, BUB3, YEATS4, PHF3, DYM, MGA, XAB2, HAPSTR1, MTMR4, MMGT1, CWC27, KRIT1, WBP11, EPC1, ST13, XPO7, TRIM39, PAF1,
LYSMD1, ZC3H14, WDR20, MLLT10, SART3, DNAJC13, FAM117A, PHF20, XRCC1, CPNE3, AP3M1, RCHY1, BCAS3, SMCR8, CDK5RAP2, RAB5B, PIP4K2C, CCDC127, TFIP11, SMARCA5, VPS39, METTL16, KIAA1143, ZNF619, PPP3CB,
TRIM4, MAML1, STX17, ERCC3, SMARCC1, PABIR1, SF3A1, GTF3C3, DDX24, PCM1, ATE1, VPS45, WBP4, WLS, HERC2, WASHC5, SKIC3, RPA1, PDS5B, MTHFD1, RNF214, MPHOSPH8, CNOT10, NIPBL, FKBP15,
NFATC3, TAPT1, KANSL1L, ATRN, TOP2B, RTF1, GPATCH1, ARL3, TERF2, ZSCAN12, UPF2, DDB2, ZNF318, TMX4, ERCC6L2, NAA30, CIZ1, MARCHF8, CELF2, PHF14, SETDB1, ATL1, IFT81, FOCAD, HBP1,
CLCN6, FAF1, WAC, COX15, PITHD1, FUOM, NFX1, COIL, UNC50, CSE1L, PRKN, ALKBH1, USP5, SUDS3, NBR1, DDX50, STRN, WDR31, LIN52, JAK1, PLEKHA5, FXR2, UTP18, LSM14A, PRKAB2,
BUD13, DYRK1A, CEP295, PHLPP1, BBX, GNE, AP4S1, CUL4B, SALL2, NUDT21, NUBPL, PPP2R5C, BOD1L1, ELP1, EP300, CRKL, CCNDBP1, HERC1, KBTBD4, EMC1, ZER1, PIAS1, MIGA1, HECTD1, RNF14,
PIK3C3, NAA35, PRUNE1, RABGAP1, RPAP3, SETD2, SMARCA4, SUPT5H, ZNF134, CDK12, MKRN2, AMBRA1, CUL2, SPG11, CTCF, TBP, POT1, UBAP2, ZNF317, C17orf75, SLC7A6OS, POLR2C, MORF4L1, WDR7, VAMP2,
VPS35, FBXL3, ZCCHC4, BSDC1, RIMOC1, VPS41, PARN, PPP1R21, BBS2, FOXJ2, EXOC6B, ZNF174, CCP110, SLC4A1AP, RPA2, METTL14, NEO1, DYNC1LI1, NUMA1, IPO8, NUP88, ZNF287, TBC1D25, CNBP, SAP130,
FAM193A, ZFYVE1, UBOX5, TOGARAM1, SUPT16H, WDR70, DSTYK, APPBP2, FAM161B, TAB2, BPTF, RBSN, ERC1, APOOL, MRPS27, TRIM24, LARS2, EPC2, FBXO3, TMEM245, MCPH1, FTO, AKAP10, FBXO38, PSMF1,
RSPRY1, SCAPER, SP4, SPPL3, DIS3L, TM9SF4, DYNC1H1, PTPRA, AEBP2, RAD21, UVRAG, RBBP7, CSNK2A1, FAM120B, CDKN2AIP, MKRN1, GEMIN5, PRPF8, ASCC1, NCOA2, SLC25A26, FYCO1, NUDCD3, PBX1, GTF3C1,
NCOR1, RNF38, GOLGA1, ARMH3, EIF3L, PAFAH1B1, YLPM1, ATP6V1B2, DHX40, NRDE2, RTF2, TTC21B, KANSL1, CUL3, LRRC47, SLC9A6, CIPC, HSF2, MOAP1, CHD6, SPIN1, KDM3B, GABARAPL2, FAM120C, DEPDC5,
URI1, ZFYVE26, SMG6, PPME1, THUMPD1, EIF4ENIF1, TSR2, SPOPL, ARID1B, TMEM184C, AQR, EPS15L1, DDB1, CDC23, FBXO42, SNW1, CNNM3, ZNF592, KIFAP3, FBXO21, CDC73, R3HCC1L, ARHGEF9, ZNF407, NPAT,
ZNF829, GIGYF2, CNOT1, RBBP4, RNF111, NKAP, TOX4, DPF2, SRRD, OARD1, SSBP2, BCKDHA, IFT38, ZZZ3, DHX8, MBD5, TRIM23, CAPN7, C2CD5, SEPTIN7, SETMAR, ARIH1, DMXL1, ITPR1, TFDP2
